GO Biological Process Annotations 2023
Organism: Homo sapiens
Source: Harmonizome
curated annotations of genes with biological processes

TRABD2A, TRABD2B (positive regulation of protein oxidation)
PTPRO, SLIT2 (negative regulation of axon guidance; Any process that stops, prevents or reduces the frequency, rate or extent of axon guidance. (Gene Ontology, GO_1902668))
ALOX12, ALOX15, ALOX15B, PTGR1 (lipoxin A4 metabolic process; The chemical reactions and pathways involving lipoxin A4. Lipoxin A4 is a C20 hydroxy fatty acid having (5S)-, (6R)- and (15S)-hydroxy groups as well as (7E)- (9E)-, (11Z)- and (13E)-double bonds. (Gene Ontology, GO_2001302))
CIDEA, CIDEB, CIDEC (lipid droplet fusion)
ALKBH1 (tRNA demethylation)
MKKS, NPHP3 (convergent extension; The morphogenetic process in which an epithelium narrows along one axis and lengthens in a perpendicular axis. (Gene Ontology, GO_0060026))
BMP4, ISL1, LRP2, MEF2C, MESP1 (heart field specification; The process that results in the delineation of a specific region of the lateral mesoderm into the area in which the heart will develop. (Gene Ontology, GO_0003128))
AKT1 (regulation of tRNA methylation)
KLF7, PARP1, SPI1 (negative regulation of adipose tissue development)
DACT2, WNT7B (inner medullary collecting duct development; The process whose specific outcome is the progression of the inner medullary collecting duct over time, from its formation to the mature structure. The inner medullary collecting duct is the portion of the collecting duct that lies in the renal inner medulla. (Gene Ontology, GO_0072061))
NKX3-1 (positive regulation of androgen secretion; Any process that activates or increases the frequency, rate or extent of androgen secretion. (Gene Ontology, GO_2000836))
SLC1A1, SLC1A2, SLC1A3 (D-aspartate import across plasma membrane; The directed movement of D-aspartate, the L-enantiomer of the anion of 2-aminopentanedioic acid, into a cell or organelle. (Gene Ontology, GO_0070779))
ACE, NOS1AP, TXN (positive regulation of peptidyl-cysteine S-nitrosylation; Any process that activates or increases the frequency, rate or extent of peptidyl-cysteine S-nitrosylation. (Gene Ontology, GO_2000170))
ENPP3, LYN (regulation of mast cell proliferation; Any process that modulates the frequency, rate or extent of mast cell proliferation. (Gene Ontology, GO_0070666))
SLC5A5, TSHR (cellular response to glycoprotein)
SLC22A3, SLC29A4 (epinephrine uptake)
GJA1, INHA, INHBA, INHBB, NPVF (negative regulation of gonadotropin secretion; Any process that stops, prevents, or reduces the frequency, rate or extent of the regulated release of a gonadotropin. (Gene Ontology, GO_0032277))
GDE1, GDPD1, GDPD3, NAAA, NAPEPLD (ethanolamine-containing compound metabolic process; The chemical reactions and pathways involving ethanolamine (2-aminoethanol) and compounds derived from it. (Gene Ontology, GO_0042439))
NANP (N-acetylneuraminate biosynthetic process; The chemical reactions and pathways resulting in the formation of N-acetylneuraminate, the anion of 5-(acetylamino)-3,5-dideoxy-D-glycero-D-galacto-non-3-ulosonic acid. (Gene Ontology, GO_0046380))
DLG2, MAP1A (retrograde axonal protein transport)
HAAO, NNMT (pyridine-containing compound metabolic process; The chemical reactions and pathways involving a pyridine-containing compound, i.e. any compound that contains pyridine or a formal derivative thereof. (Gene Ontology, GO_0072524))
ACTA2, PDGFB (glomerular mesangial cell development; The process whose specific outcome is the progression of a glomerular mesangial cell in the kidney over time, from its formation to the mature structure. (Gene Ontology, GO_0072144))
DAG1, SEPTIN7, WDPCP (regulation of embryonic cell shape; Any process that modulates the surface configuration of an embryonic cell. (Gene Ontology, GO_0016476))
PIKFYVE (1-phosphatidyl-1D-myo-inositol 3,5-bisphosphate metabolic process)
DAB1, LHX1 (lateral motor column neuron migration; The orderly movement of a lateral motor column neuron from one site to another. A lateral motor column neuron is a motor neuron that is generated only on limb levels and send axons into the limb mesenchyme. (Gene Ontology, GO_0097477))
GALK2, GCK, GK3, GK5 (glycerol-3-phosphate biosynthetic process; The chemical reactions and pathways resulting in the formation of glycerol-3-phosphate, a phosphoric monoester of glycerol. (Gene Ontology, GO_0046167))
AFF3, OSR2, OXSR1, RARG, TBX4, WNT7A (embryonic hindlimb morphogenesis; The process, occurring in the embryo, by which the anatomical structures of the hindlimbs are generated and organized. The hindlimbs are the posterior limbs of an animal. (Gene Ontology, GO_0035116))
CARNMT1, CARNS1 (carnosine metabolic process; The chemical reactions and pathways involving the dipeptide beta-alanyl-L-histidine (carnosine). (Gene Ontology, GO_0035498))
TGFB1 (positive regulation of NAD+ ADP-ribosyltransferase activity; Any process that activates or increases the frequency, rate or extent of NAD+ ADP-ribosyltransferase activity. (Gene Ontology, GO_1901666))
AK1, AK4, AK5, AK7, AK8, NME2 (nucleoside triphosphate biosynthetic process; The chemical reactions and pathways resulting in the formation of a nucleoside triphosphate, a compound consisting of a nucleobase linked to a deoxyribose or ribose sugar esterified with triphosphate on the sugar. (Gene Ontology, GO_0009142))
